# lower jaw gingiva epithelium

Organism: Mus musculus
Source: Alliance of Genome Resources curated wild-type expression
Aspect: anatomical structure

Genes expressed here (5):
- Casp3 (caspase 3): (TS27, immunohistochemistry) PMID:36181694
- Cdh1 (cadherin 1): (TS28, immunohistochemistry) PMID:36181694; (TS27, immunohistochemistry) PMID:36181694
- Loricrin (loricrin cornified envelope precursor protein): (TS27, immunohistochemistry) PMID:36181694; (TS28, immunohistochemistry) PMID:36181694
- Ocln (occludin): (TS28, immunohistochemistry) PMID:36181694; (TS27, immunohistochemistry) PMID:36181694
- Pcna (proliferating cell nuclear antigen): (TS27, immunohistochemistry) PMID:36181694

Identifier: EMAPA:18968
Parent terms: is a lower jaw epithelium; is a gingiva epithelium; part of lower jaw gingiva
